Organism: Homo sapiens
Source: Gene Ontology annotations
Aspect: biological process
Evidence codes: IEA electronic annotation; IEP expression pattern; ISS sequence or structural similarity; NAS non-traceable author statement

Genes annotated directly (3):
- SHH (sonic hedgehog signaling molecule): involved in, ISS
- SOX9 (SRY-box transcription factor 9): involved in, IEP PMID:20103652; IEA
- ALOX15B (arachidonate 15-lipoxygenase type B): involved in, NAS PMID:11839751

Genes annotated directly: involved in, IEA (11):
GLI1 HOXA10 HOXA11 HOXA13 HOXA9 HOXB13 HOXD13 NKX3-1 PTCH1 RARA SMARCC1

Further genes annotated to more specific terms (4):
MMP2, FGFR2, CRIP1, PSAP

GO term: prostate gland development
The process whose specific outcome is the progression of the prostate gland over time, from its formation to the mature structure. The prostate gland is a partly muscular, partly glandular body that is situated near the base of the mammalian male urethra and secretes an alkaline viscid fluid which is a major constituent of the ejaculatory fluid.
Identifier: GO:0030850
Synonyms: prostate development
Parent terms: is a reproductive structure development; is a gland development; part of urogenital system development
Child terms with annotated genes: prostate gland morphogenesis (5); prostate glandular acinus development (1); prostate gland growth (3); epithelial cell differentiation involved in prostate gland development (1); epithelial cell proliferation involved in prostate gland development (1)
